increased tRNA-Asp C38 methylation
Schizosaccharomyces pombe, PomBase single-locus phenotype annotations

A cellular process phenotype observed in the vegetative growth phase of the life cycle in which the posttranscriptional addition of methyl groups to the C38 residue in a tRNA-Asp molecule, occurs to a greater extent than normal.

Identifier: FYPO:0001769
Synonyms: increased tRNA-Asp C38 methylation during vegetative growth; increased tRNA-Asp methylation on C38
Parent terms: is a abnormal tRNA methylation

Genes whose perturbation gives this phenotype (2):
- pmt1 (DNA methyltransferase): pmt1+ (wild_type, Overexpression, gel electrophoresis) PMID:23074192
- trm402 (tRNA (cytosine-5-)-methyltransferase): trm402delta (deletion, Substance quantification) PMID:23074192
